Gene list: Photoreceptor degeneration
Species: Homo sapiens
Database: Enrichr library DisGeNET
Set type: genes associated with a disease
Resource: https://www.disgenet.org

Genes (73):
CNTF, PNPLA6, GUCY2D, CIP2A, NR2E3, PMM2, CLN3, SLC25A4, RPGR, PRPF31, ATF6, RAF1, HMGB1, LPCAT1, TYRO3, ABCA4, ARL2, AIPL1, MIR135B, RPGRIP1, TIMP3, CRX, BBS4, KCNJ13, DRAM2,
NRG4, BCL2, CX3CR1, SEMA4A, CCL2, CCDC8, MAK, RD3, CEP290, IMPDH1, PARP1, STC1, PLXNA2, CRB1, PDE6A, SERPINF1, RBP3, EDN2, GDF6, RAB8A, PDE6B, IL17A, CA4, RDH8, FGF2,
TFRC, RPE65, MERTK, CCR2, CANX, PSIP1, ELOVL4, ARPP21, RHO, TXN, IL33, PRPF6, RNASE3, MFRP, ROM1, RP1, OTX2, TTLL5, INS, PRPH2, GUCA1A, UNC119, ARRB2
